Gene list: microglia
Species: Mus musculus
Database: Enrichr library Mouse Gene Atlas
Set type: genes expressed above or below average in a tissue or tissue sample
Resource: http://biogps.org/downloads/

Genes (90):
2210411G17Rik 2700080J24Rik 4930526H09Rik 4933433M23Rik 5830431M20Rik 5830437K03Rik 6030442K20Rik 6530413G14Rik 8430434A19Rik A730056A06Rik AB041806 Abca1 Adgre1 AI043046 Ampd3 Aqr Arhgap12 C1qa C1qb C1qc C3ar1 C530044C16Rik Cd72 Clec4a2 Clec4n
Colec12 Ctsc Dctn4 Dhrs1 Dip2a Dnajc18 Ear4 Fcrl2 Fkrp Fpr1 Glrx Gna12 Gnaq Gtf2a1 Hexb Hgsnat Cpd Hpgds Igf1 Igf2bp3 Kifbp Ktn1 Marco Mfsd1 Mrpl54
Ms4a6d Ms4a7 Ndp Nobox Nub1 Ophn1 Or13c7c Or8b12i Pabpn1l Peak1 Pigt Pik3c2a Prdx1 Rassf4 Rtel1 Sac3d1 Sez6 Sh3bgrl2 Slc11a2 Slc48a1 Slc7a11 Slco4a1 Sos1 Speg Spg11
Stab1 Strc Tlk1 Tm2d2 Tubb4b Twf1 Ust Vav1 Vps33a Vti1a Zbtb33 Zdhhc20 Zeb2 Zfand5 Zxdc
